Gene set: Flat Midget Bipolar cell - Eye
Species: Homo sapiens
Database: Enrichr library HuBMAP ASCTplusB augmented 2022
Set type: marker genes of a cell type
Resource: https://hubmapconsortium.github.io/ccf-asct-reporter/

Genes (102):
AC003080.4, ADGRV1, ADRA2B, AKAP6, AMER2, ANGPTL3, ANOS1, ASTN1, ATF7IP, ATP8A2, BMP7, CACNA1F, CADM2, CADPS, CCDC177, CCDC33, CFAP90, CHODL, CHRNA3, CHRNA5, CNMD, COL25A1, COL9A2, CRB2, CRX,
CSMD3, CSPG5, CSRNP3, CTNNA3, DACH2, DEUP1, DLG2, ECEL1, FAM169A, GABRR3, GFAP, GLDC, GLT1D1, GRIK4, GRIK5, H4C1, HMGCLL1, HMX1, IL17RD, IMPG2, IQSEC3, KCNK12, KCNV2, KCTD8, KIAA1958,
KIRREL2, KY, LGSN, LHX2, LMO1, LRP2, LRRC4B, MAB21L2, MEI4, MLC1, MYO3A, NELL2, NEXMIF, NR2E1, NRIP1, OPCML, OTX2, PAQR9, PCDHB12, PCDHB19P, PDC, PHF21B, PLD5, PON1, RAX,
RAX2, RBP1, RBP3, RCVRN, RD3, RELN, RGR, RP11-255H23.2, RP3-406A7.5, RPRM, SEZ6, SHISA6, SNAP91, SOX2, SPOCK3, SRRM4, STRA6, SYNDIG1, SYT9, TENM1, TF, THBS4, TRIM71, TULP1, USH2A,
WIF1, ZMAT4
